# microtubule cytoskeleton

Organism: Sus scrofa
Source: Gene Ontology annotations
Aspect: cellular component
Further genes annotated only to more specific terms: 852
Evidence codes: IBA biological aspect of ancestor; IEA electronic annotation; ISS sequence or structural similarity

The part of the cytoskeleton (the internal framework of a cell) composed of microtubules and associated proteins.

Genes annotated directly (4):
- TUBB3 (tubulin beta 3 class III): is active in, IEA | located in, IEA
- TUBA1B (tubulin alpha 1b): is active in, ISS
- GAPDH (glyceraldehyde-3-phosphate dehydrogenase): located in, ISS
- SPAST (spastin): colocalizes with, IEA; ISS

Genes annotated directly: is active in, IBA (27):
- FMN1 (formin 1)
- AGBL1 (AGBL carboxypeptidase 1)
- SEPTIN14 (septin 14)
- SEPTIN4 (septin 4)
- SEPTIN7 (septin 7)
- MAP2 (microtubule associated protein 2)
- AGBL3 (AGBL carboxypeptidase 3)
- MAST1 (microtubule associated serine/threonine kinase 1)
- AGBL5 (AGBL carboxypeptidase 5)
- GTSE1 (G2 and S-phase expressed 1)
- SEPTIN1 (septin 1)
- AGBL2 (AGBL carboxypeptidase 2)
- MAST3 (microtubule associated serine/threonine kinase 3)
- SEPTIN10 (septin 10)
- SEPTIN11 (septin 11)
- CCSER2 (coiled-coil serine rich protein 2)
- LRRIQ1 (leucine rich repeats and IQ motif containing 1)
- SEPTIN5 (septin 5)
- MASTL (microtubule associated serine/threonine kinase like)
- SEPTIN2 (septin 2)
- NAV1 (neuron navigator 1)
- KIFC3 (kinesin family member C3)
- MAST4 (microtubule associated serine/threonine kinase family member 4)
- PSRC1 (proline and serine rich coiled-coil 1)
- WASL (WASP like actin nucleation promoting factor)
- MAST2 (microtubule associated serine/threonine kinase 2)
- AGTPBP1 (ATP/GTP binding carboxypeptidase 1)

Genes annotated directly: located in, IEA (83):
- SNX10 (sorting nexin 10)
- DVL1 (dishevelled segment polarity protein 1)
- CCNA1 (cyclin A1)
- KIF2C (kinesin family member 2C)
- ATXN7 (ataxin 7)
- DST (dystonin)
- HDAC6 (histone deacetylase 6)
- DYNLL2 (dynein light chain LC8-type 2)
- SPRY2 (sprouty RTK signaling antagonist 2)
- EML4 (EMAP like 4)
- KIF18A (kinesin family member 18A)
- IFT43 (intraflagellar transport 43)
- PCIF1 (phosphorylated CTD interacting factor 1)
- CAMSAP2 (calmodulin regulated spectrin associated protein family member 2)
- DPYSL2 (dihydropyrimidinase like 2)
- ENKD1 (enkurin domain containing 1)
- INCENP (inner centromere protein)
- TAOK1 (TAO kinase 1)
- FES (FES proto-oncogene, tyrosine kinase)
- PLK1 (polo like kinase 1)
- CDC42EP4 (CDC42 effector protein 4)
- CKAP2L (cytoskeleton associated protein 2 like)
- KIF20B (kinesin family member 20B)
- CLRN1 (clarin 1)
- KATNAL1 (katanin catalytic subunit A1 like 1)
- TTLL6 (tubulin tyrosine ligase like 6)
- CDC42EP2 (CDC42 effector protein 2)
- DNAJA1 (DnaJ heat shock protein family (Hsp40) member A1)
- SPECC1L (sperm antigen with calponin homology and coiled-coil domains 1 like)
- CEP131 (centrosomal protein 131)
- CLIP2 (CAP-Gly domain containing linker protein 2)
- CLIP1 (CAP-Gly domain containing linker protein 1)
- NEK2 (NIMA related kinase 2)
- TPX2 (TPX2 microtubule nucleation factor)
- TEX35 (testis expressed 35)
- HMMR (hyaluronan mediated motility receptor)
- MID1IP1 (MID1 interacting protein 1)
- CIMIP2A (ciliary microtubule inner protein 2A)
- APC (APC regulator of WNT signaling pathway)
- CLNS1A (chloride nucleotide-sensitive channel 1A)
- ENKUR (enkurin, TRPC channel interacting protein)
- AXIN1 (axin 1)
- CNTRL (centriolin)
- TUBB (tubulin beta class I)
- MTUS1 (microtubule associated scaffold protein 1)
- TUBB4A (tubulin beta 4A class IVa)
- FAM161B (FAM161 centrosomal protein B)
- MAPRE3 (microtubule associated protein RP/EB family member 3)
- LATS2 (large tumor suppressor kinase 2)
- SACK1D (scaffolding CK1 anchoring protein D)
- ALMS1 (ALMS1 centrosome and basal body associated protein)
- LOC100155138 (tubulin alpha-3 chain)
- PKNOX2 (PBX/knotted 1 homeobox 2)
- THAP6 (THAP domain containing 6)
- DIAPH3 (diaphanous related formin 3)
- MAPRE2 (microtubule associated protein RP/EB family member 2)
- CIMIP2C (ciliary microtubule inner protein 2C)
- GAS2L3 (growth arrest specific 2 like 3)
- TUBB1 (tubulin beta 1 class VI)
- DCTN1 (dynactin subunit 1)
- CENPE (centromere protein E)
- DNAI1 (dynein axonemal intermediate chain 1)
- PRC1 (protein regulator of cytokinesis 1)
- MTUS2 (microtubule associated scaffold protein 2)
- MFN2 (mitofusin 2)
- CIMIP2B (ciliary microtubule inner protein 2B)
- CDCA8 (cell division cycle associated 8)
- GAN (gigaxonin)
- TTBK1 (tau tubulin kinase 1)
- ANAPC7 (anaphase promoting complex subunit 7)
- CDC42 (cell division cycle 42)
- SHTN1 (shootin 1)
- CHMP5 (charged multivesicular body protein 5)
- CEP43 (centrosomal protein 43)
- NEIL2 (nei like DNA glycosylase 2)
- SKA1 (spindle and kinetochore associated complex subunit 1)
- DYNLL1 (dynein light chain LC8-type 1)
- APC2 (APC regulator of WNT signaling pathway 2)
- NUDCD2 (NudC domain containing 2)
- MARK4 (microtubule affinity regulating kinase 4)
- CUL3 (cullin 3)
- PPP1R42 (protein phosphatase 1 regulatory subunit 42)
- KIF3B (kinesin family member 3B)

Genes annotated directly: is active in, IBA | located in, IEA (17):
- BMERB1 (bMERB domain containing 1)
- CKAP2 (cytoskeleton associated protein 2)
- MAP4 (microtubule associated protein 4)
- MAP7 (microtubule associated protein 7)
- MAP7D1 (MAP7 domain containing 1)
- MAP7D2 (MAP7 domain containing 2)
- PAFAH1B1 (platelet activating factor acetylhydrolase 1b regulatory subunit 1)
- RASSF1 (Ras association domain family member 1)
- SEPTIN9 (septin 9)
- TBCA (tubulin folding cofactor A)
- TEKT1 (tektin 1)
- TEKT2 (tektin 2)
- TEKT3 (tektin 3)
- TEKT4 (tektin 4)
- TEKT5 (tektin 5)
- TTLL3 (tubulin tyrosine ligase like 3)
- TTLL8 (tubulin tyrosine ligase like 8)

Genes annotated directly: colocalizes with, IEA (4):
- ADCY10 (adenylate cyclase 10)
- CLIC4 (chloride intracellular channel 4)
- EML1 (EMAP like 1)
- FER (FER tyrosine kinase)

Identifier: GO:0015630
Parent terms: is a cytoskeleton
Child terms with annotated genes: manchette (16); microtubule organizing center (611); spindle (312); microtubule (276); microtubule associated complex (122); cortical microtubule cytoskeleton (1)
